Organism: Homo sapiens
Source: Harmonizome dataset CCLE Cell Line Gene Mutation Profiles
Set type: cell line
Association: gene-cell line associations by mutation of gene in cell line
Measurement: gene mutation by hybrid capture sequencing

Genes (67):
- FLT4 (fms related receptor tyrosine kinase 4)
- AURKC (aurora kinase C)
- NCAPD3 (non-SMC condensin II complex subunit D3)
- MLLT1 (MLLT1 super elongation complex subunit)
- MCL1 (MCL1 apoptosis regulator, BCL2 family member)
- ROBO2 (roundabout guidance receptor 2)
- FN1 (fibronectin 1)
- ILK (integrin linked kinase)
- MERTK (MER proto-oncogene, tyrosine kinase)
- MLLT6 (MLLT6, PHD finger containing)
- DIP2C (DIP2 acetate--CoA ligase C (putative))
- PAX3 (paired box 3)
- PDK1 (pyruvate dehydrogenase kinase 1)
- TTN (titin)
- STK39 (serine/threonine kinase 39)
- MAP3K14 (mitogen-activated protein kinase kinase kinase 14)
- VEGFC (vascular endothelial growth factor C)
- HNF1A (HNF1 homeobox A)
- ADAMTS20 (ADAM metallopeptidase with thrombospondin type 1 motif 20)
- PIK3CB (phosphatidylinositol-4,5-bisphosphate 3-kinase catalytic subunit beta)
- ITPR2 (inositol 1,4,5-trisphosphate receptor type 2)
- EPHA6 (EPH receptor A6)
- CLTCL1 (clathrin heavy chain like 1)
- PAWR (pro-apoptotic WT1 regulator)
- TEC (tec protein tyrosine kinase)
- XIAP (X-linked inhibitor of apoptosis)
- TMEM123 (transmembrane protein 123)
- SPEN (spen family transcriptional repressor)
- MYLK (myosin light chain kinase)
- MELK (maternal embryonic leucine zipper kinase)
- CEP43 (centrosomal protein 43)
- CHRNA5 (cholinergic receptor nicotinic alpha 5 subunit)
- PLCG2 (phospholipase C gamma 2)
- FBN1 (fibrillin 1)
- PEAK1 (pseudopodium enriched atypical kinase 1)
- NR1H2 (nuclear receptor subfamily 1 group H member 2)
- BTG1 (BTG anti-proliferation factor 1)
- NCAM1 (neural cell adhesion molecule 1)
- RPN1 (ribophorin I)
- PRKDC (protein kinase, DNA-activated, catalytic subunit)
- NEK10 (NIMA related kinase 10)
- AAK1 (AP2 associated kinase 1)
- STK31 (serine/threonine kinase 31)
- ETV1 (ETS variant transcription factor 1)
- FLI1 (Fli-1 proto-oncogene, ETS transcription factor)
- KLK7 (kallikrein related peptidase 7)
- TTBK1 (tau tubulin kinase 1)
- RECQL4 (RecQ like helicase 4)
- NOTCH1 (notch receptor 1)
- AKAP12 (A-kinase anchoring protein 12)
- MAP3K1 (mitogen-activated protein kinase kinase kinase 1)
- NFIA (nuclear factor I A)
- TRPS1 (transcriptional repressor GATA binding 1)
- PGR (progesterone receptor)
- CTBP2 (C-terminal binding protein 2)
- BAK1 (BCL2 antagonist/killer 1)
- TAOK3 (TAO kinase 3)
- TGFB2 (transforming growth factor beta 2)
- PLAG1 (PLAG1 zinc finger)
- GRIA3 (glutamate ionotropic receptor AMPA type subunit 3)
- AGAP2-AS1 (AGAP2 antisense RNA 1)
- MYH10 (myosin heavy chain 10)
- CACNB2 (calcium voltage-gated channel auxiliary subunit beta 2)
- NIM1K (NIM1 serine/threonine protein kinase)
- PMS1 (PMS1 homolog 1, mismatch repair system component)
- MYH11 (myosin heavy chain 11)
- PGGT1B (protein geranylgeranyltransferase type I subunit beta)

Gene set: RCC10RGB
A immortal human kidney-derived cell line cell that has the characteristics: Kidney carcinoma from a Japanese patient. Cell growth is slow. (Cell Line Ontology, CLO_0050890)
